# Hand2 (heart and neural crest derivatives expressed 2)

Organism: Mus musculus
Source: TransmiR v3, ChIP-seq

Level 1: binding at a predicted promoter (64):
mmu-mir-204, mmu-mir-30c-1, mmu-mir-6942, mmu-mir-215, mmu-mir-101c, mmu-mir-106b, mmu-mir-6940, mmu-mir-7243, mmu-mir-3089, mmu-mir-6374, mmu-mir-5129, mmu-mir-199b, mmu-mir-21c, mmu-mir-145b, mmu-mir-12206, mmu-mir-301b, mmu-mir-717, mmu-mir-194-1, mmu-mir-138-2, mmu-mir-5625, mmu-mir-12180, mmu-mir-1970b, mmu-mir-218-2, mmu-mir-6384, mmu-mir-30e,
mmu-mir-7031, mmu-mir-7001, mmu-mir-5620, mmu-mir-335, mmu-mir-9769, mmu-mir-1249, mmu-mir-6380, mmu-mir-25, mmu-mir-692-2, mmu-mir-6408, mmu-mir-7220, mmu-mir-1192, mmu-mir-7676-2, mmu-mir-12191, mmu-mir-6236, mmu-mir-5104b, mmu-mir-1942, mmu-mir-146b, mmu-mir-7227, mmu-mir-93, mmu-mir-6769b, mmu-mir-7074, mmu-mir-6239, mmu-mir-6988, mmu-mir-3154,
mmu-mir-130b, mmu-mir-6982, mmu-mir-5124a, mmu-mir-7004, mmu-mir-7211, mmu-mir-7689, mmu-mir-3100, mmu-mir-7044, mmu-mir-7055, mmu-mir-12187, mmu-mir-12197, mmu-mir-1941, mmu-mir-1970c, mmu-mir-6963

Level 2: binding at a promoter supported by high-throughput data (38):
mmu-mir-8093 mmu-mir-697 mmu-mir-7006 mmu-mir-6966 mmu-mir-7016 mmu-mir-6897 mmu-mir-6898 mmu-mir-214 mmu-mir-185 mmu-mir-6984 mmu-mir-1b mmu-mir-210 mmu-mir-7672 mmu-mir-7082 mmu-mir-1958 mmu-mir-6998 mmu-mir-6999 mmu-mir-5619 mmu-mir-6359 mmu-mir-7003 mmu-mir-6990 mmu-mir-7038 mmu-mir-3569 mmu-mir-6905 mmu-mir-7037
mmu-mir-6387 mmu-mir-1951 mmu-mir-7021 mmu-mir-7013 mmu-mir-7008 mmu-mir-1668 mmu-mir-6913 mmu-mir-6907 mmu-mir-128-1 mmu-mir-7651 mmu-mir-692-1 mmu-mir-199a-2 mmu-mir-3084-1
